autosomal recessive cutis laxa type IA
Danio rerio, Alliance of Genome Resources disease annotations

An autosomal recessive cutis laxa type I that has material basis in homozygous or compound heterozygous mutation in the FBLN5 gene on chromosome 14q32.

Identifier: DOID:0070135
Synonyms: ARCL1; ARCL1A; autosomal recessive cutis laxa type 1A
Parent terms: is a autosomal recessive cutis laxa type I
Evidence codes: IEA electronic annotation

Associated genes (1):
- fbln5 (fibulin 5): implicated via orthology, IEA based on FBLN5 (Hsa)
